# Vesicoureteral Reflux 5

Organism: Rattus norvegicus
Source: Rat Genome Database disease ontology annotations
Evidence codes: ISO sequence orthology

Genes annotated directly (1):
- Retreg1 (reticulophagy regulator 1): ISO from OMIA PMID:15971901

Identifier: DOID:9003855
Synonyms: VUR5
Parent terms: is a vesicoureteral reflux
